# histone H3K23ub reader activity

Organism: Sus scrofa
Source: Gene Ontology annotations
Aspect: molecular function
Evidence codes: IEA electronic annotation

A histone reader that recognizes a histone H3 ubiquitinated at lysine 23.

Genes annotated directly (1):
- DNMT1 (DNA methyltransferase 1): enables, IEA

Identifier: GO:0140257
Parent terms: is a histone H3 reader activity
